Organism: Rattus norvegicus
Source: Gene Ontology annotations
Aspect: biological process
Evidence codes: IBA biological aspect of ancestor; ISO sequence orthology; ISS sequence or structural similarity

Genes annotated directly (1):
- Srgn (serglycin): involved in, ISS; IBA; ISO

GO term: maintenance of protease location in mast cell secretory granule
A process in which a protease is maintained in a secretory granule in a mast cell and prevented from moving elsewhere.
Identifier: GO:0033373
Synonyms: mast cell protease retention
Parent terms: is a maintenance of protein location in mast cell secretory granule; part of protease localization to mast cell secretory granule
